# HP_PREMATURE_SAGGING_CHEEKS

Organism: Homo sapiens
Source: MSigDB 2026.2.Hs, Human Phenotype Ontology

Premature sagging cheeks. Drooping or sinking of tissues of the cheeks more than would be expected at a given age. Sagging can occur due to a relative excess of skin and/or lack of elastic recoil as well as fat accumulation. [PMID:19338976]

Members (6):
LTBP1 AEBP1 ATP6V1E1 FBLN5 EMILIN1 PYCR1

Exact source: HP:0034273
